centriole (GO:0005814)
Caenorhabditis elegans, WormEnrichr library GO Cellular Component 2018

Set type: genes annotated to a Gene Ontology cellular component

Genes (14):
- cfap-20 (Cilia- and flagella-associated protein 20)
- grdn-1 (Girdin homolog)
- H03A11.2 (NLPC_P60 domain-containing protein)
- hyls-1 (Centriolar and ciliogenesis-associated protein hyls-1;Hydrolethalus syndrome protein 1 homolog)
- osm-5 (Intraflagellar transport protein 88 homolog)
- osm-6 (Intraflagellar transport protein 52 C-terminal domain-containing protein)
- sas-1 (C2 domain-containing protein)
- sas-4 (Spindle assembly abnormal protein 4)
- sas-5 (Spindle assembly abnormal protein 5)
- sas-6 (Spindle assembly abnormal protein 6)
- spd-2 (Spindle-defective protein 2)
- T08G11.3 (uncharacterized protein)
- ZK1127.4 (Protein BCCIP homolog)
- zyg-1 (putative serine/threonine-protein kinase zyg-1)
